Organism: Xenopus laevis
Source: Gene Ontology annotations
Aspect: cellular component
Evidence codes: IEA electronic annotation; ISS sequence or structural similarity

Genes annotated directly (2):
- kxd1.L (KxDL motif containing 1 L homeolog): part of, ISS
- pi4k2a.L (phosphatidylinositol 4-kinase type 2 alpha L homeolog): part of, ISS

Genes annotated directly: part of, IEA (4):
- bloc1s1.S (biogenesis of lysosomal organelles complex 1 subunit 1 S homeolog)
- bloc1s5.L (biogenesis of lysosomal organelles complex 1 subunit 5 L homeolog)
- snapin.L (SNAP-associated protein L homeolog)
- snapin.S (SNAP-associated protein S homeolog)

GO term: BLOC-1 complex
A protein complex required for the biogenesis of specialized organelles of the endosomal-lysosomal system, such as melanosomes and platelet dense granules. Many of the protein subunits are conserved between mouse and human; the mouse complex contains the Pallidin, Muted, Cappuccino, Dysbindin, Snapin, BLOS1, BLOS2, AND BLOS3 proteins.
Identifier: GO:0031083
Parent terms: is a BLOC complex
